Organism: Homo sapiens
Source: MSigDB 2026.2.Hs, GO biological process

Members (9):
- DHFR (dihydrofolate reductase)
- FBLN5 (fibulin 5)
- NFE2L2 (NFE2 like bZIP transcription factor 2)
- DHFRP1 (dihydrofolate reductase pseudogene 1)
- CD36 (CD36 molecule (CD36 blood group))
- GCH1 (GTP cyclohydrolase 1)
- ATP7A (ATPase copper transporting alpha)
- ATOX1 (antioxidant 1 copper chaperone)
- BMP7 (bone morphogenetic protein 7)

Gene set: GOBP_REGULATION_OF_REMOVAL_OF_SUPEROXIDE_RADICALS
regulation of removal of superoxide radicals
Exact source: GO:2000121
